Sialadenitis
Homo sapiens, DisGeNET, all sources

UMLS: C0037023
Class: Disease or Syndrome

Score 0.1 to 0.3 (1):
CD4

Score below 0.1, mostly text-mined (41):
TNF, IFNG, ATN1, AICDA, AQP5, CALR, CD2, CD40, CD40LG, EGFR, FPR2, IGH, IL2RA, IL5, IL6, IL10, TNFRSF9, IL17A, ISG20, KNG1, LCN2, LTA, LTB, LY9, OSM,
P2RX7, PIK3CD, RAG1, TRIM21, SSB, TGFA, TLR4, TRAF6, CXCR4, TFEB, TNFSF13, TNFSF13B, TLR7, IL21, HT, MIR200B
